Organism: Homo sapiens
Source: Harmonizome dataset GO Biological Process Annotations 2023
Set type: biological process
Association: gene-biological process associations from curated gene annotations
Measurement: association by literature curation

Genes (14):
- HS2ST1 (heparan sulfate 2-O-sulfotransferase 1)
- HS3ST1 (heparan sulfate-glucosamine 3-sulfotransferase 1)
- HS3ST2 (heparan sulfate-glucosamine 3-sulfotransferase 2)
- HS3ST3A1 (heparan sulfate-glucosamine 3-sulfotransferase 3A1)
- HS3ST3B1 (heparan sulfate-glucosamine 3-sulfotransferase 3B1)
- HS3ST4 (heparan sulfate-glucosamine 3-sulfotransferase 4)
- HS3ST6 (heparan sulfate-glucosamine 3-sulfotransferase 6)
- HS6ST1 (heparan sulfate 6-O-sulfotransferase 1)
- HS6ST2 (heparan sulfate 6-O-sulfotransferase 2)
- HS6ST3 (heparan sulfate 6-O-sulfotransferase 3)
- NDST1 (N-deacetylase and N-sulfotransferase 1)
- NDST2 (N-deacetylase and N-sulfotransferase 2)
- SULF1 (sulfatase 1)
- SULF2 (sulfatase 2)

Gene list: heparan sulfate proteoglycan metabolic process
The chemical reactions and pathways involving any proteoglycan containing heparan sulfate, any member of a group of glycosaminoglycans that have repeat units consisting of alternating alpha-(1->4)-linked hexuronic acid and glucosamine residues, the former being a mixture of sulfated and nonsulfated D-glucuronic and L-iduronic acids, and the latter being either sulfated or acetylated on its amino group as well as sulfated on one of its hydroxyl groups. (Gene Ontology, GO_0030201)
Link: http://amigo.geneontology.org/amigo/term/GO_0030201
